microRNA set: positive regulation of cell migration involved in sprouting angiogenesis
Species: Homo sapiens
Database: miEAA, miRPathDB GO Biological process mature

microRNAs (16):
hsa-miR-101-3p, hsa-miR-124-3p, hsa-miR-126-3p, hsa-miR-132-3p, hsa-miR-140-5p, hsa-miR-144-3p, hsa-miR-145-5p, hsa-miR-16-5p, hsa-miR-181a-5p, hsa-miR-199a-3p, hsa-miR-199a-5p, hsa-miR-203a-3p, hsa-miR-206, hsa-miR-296-5p, hsa-miR-29a-3p, hsa-miR-503-5p
